Organism: Homo sapiens
Source: MSigDB 2026.2.Hs, GO molecular function

Members (5):
AKAP5, GRIA1, NEDD4, NHERF1, PDE4D

Gene set: GOMF_BETA_2_ADRENERGIC_RECEPTOR_BINDING
beta-2 adrenergic receptor binding
Exact source: GO:0031698
